# Vascular Endothelial Growth Factor Signaling Pathway (GO:0038084)

Organism: Homo sapiens
Source: Enrichr library GO Biological Process 2026
Set type: genes annotated to a Gene Ontology biological process
Resource: http://www.geneontology.org/

Genes (15):
- FLT4 (fms related receptor tyrosine kinase 4)
- FOXC1 (forkhead box C1)
- GAB1 (GRB2 associated binding protein 1)
- KDR (kinase insert domain receptor)
- MYO1C (myosin IC)
- NRP1 (neuropilin 1)
- NUS1 (NUS1 dehydrodolichyl diphosphate synthase subunit)
- PGF (placental growth factor)
- PIK3CA (phosphatidylinositol-4,5-bisphosphate 3-kinase catalytic subunit alpha)
- PIK3CD (phosphatidylinositol-4,5-bisphosphate 3-kinase catalytic subunit delta)
- RELA (RELA proto-oncogene, NF-kB subunit)
- VEGFA (vascular endothelial growth factor A)
- VEGFB (vascular endothelial growth factor B)
- VEGFC (vascular endothelial growth factor C)
- VEGFD (vascular endothelial growth factor D)
